microRNA set: sulfate adenylyltransferase (ATP) activity (GO:0004781)
Species: Mus musculus
Database: miEAA, GO Annotations indirect mature

microRNAs (2):
mmu-miR-19b-3p, mmu-miR-301b-3p
